Organism: Gallus gallus
Source: Gene Ontology annotations
Aspect: molecular function
Evidence codes: IEA electronic annotation

Genes annotated directly: enables, IEA (5):
PAH, TH, THL, TPH1, TPH2

Further genes annotated to more specific terms (1):
AGMO

GO term: oxidoreductase activity, acting on paired donors, with incorporation or reduction of molecular oxygen, reduced pteridine as one donor, and incorporation of one atom of oxygen
Catalysis of an oxidation-reduction (redox) reaction in which hydrogen or electrons are transferred from reduced pteridine and one other donor, and one atom of oxygen is incorporated into one donor.
Identifier: GO:0016714
Parent terms: is a monooxygenase activity; is a oxidoreductase activity, acting on paired donors, with incorporation or reduction of molecular oxygen
Child terms with annotated genes: phenylalanine 4-monooxygenase activity (1); tryptophan 5-monooxygenase activity (2); tyrosine 3-monooxygenase activity (2); glyceryl-ether monooxygenase activity (1)
